TAL1 (TAL bHLH transcription factor 1, erythroid differentiation factor) (part 10 of 10)
Homo sapiens, GTRD 20.06

Method: at least one ChIP-seq meta-cluster of the factor in the promoter, -1000 to +100 bp from the transcription start site

Bound genes, continued:
DENND1A, LOC105375623, LOC645266, NECAB1, RPL5, ENSG00000236617, GNG3, ESYT1, RPL36P6, GLCE, LINC01504, ENSG00000278938, TRGV8, LYPD6B, SLIRP-OT1, KLHL25, SPTB, CNDP2, TESC, MIR8089, EIF3G, ENSG00000225806, IFFO2, RPS18P1, ZNF200,
LOC100533679, PLCXD2, LOC100421868, RNU6-950P, RPF2, SMIM14, SSR4, KCNRG, AL157392.4, GABARAPL1, CRHR1, DMTF1, MVD, GAREM1, TBKBP1, LTV1, FAM174B, LOC100533848, RPL31P25, KLHL6, TTLL7, NOL10, CEP70, CTB-30L5.1, RPL9P2,
CXCL6, NFATC4, ANXA7, ENSG00000243583, LINC02735, MIR4718, LINC03099, PRSS57, ENSG00000243832, KDM5C, RN7SKP235, MIR6068, PDGFA-DT, PTAR1, AVPR1B, ENSG00000226944, AC124283.3, MTFMT, PRSS3, ENSG00000176912, FANK1, UBE2L6, MIR375, CHRNA9, COL2A1,
CAMKV, ENSG00000283430, HCP5, ENSG00000237940, MTDHP2, TBP, SLC39A6, CTH, ENSG00000239944, DHX37, FKBP7, PP12613, DHH-AS1, CDC50A, LINC00853, ENSG00000205971, PRTG, ENSG00000178836, CS, UBA7, AC103925.1, PIKFYVE, CNOT9, ASB7, MT-ND6,
AIMP1, TMEM39A, AC025165.4, VTN, CTXN2, ENSG00000226435, VARS2, ZNF524, BACC1, HOXB4, AC090286.1, ENSG00000249887, RPS13P3, FAM89B, ENSG00000224367, AUH, ENSG00000273155, CHM, FAM234A, SLX9, ENSG00000258373, RFPL3, TBX5, AP005436.1, SESN1,
ENSG00000251244, ENSG00000232627, RAD51D, AP003467.1, NIPSNAP3A, AL138767.1, CLDN2, DUSP1, LINC02408, TXNDC17, AC112484.1, CYBA, MIR8084, ZNF566-AS1, C3orf18, ENSG00000255138, SH3BP5, NUP35, CEMP1, TTTY14, FBXO30, ENSG00000270301, AL022396.1, MMGT1, ZNF627,
P3H1, RAB37, AL121820.2, ABCA4, WASHC2A, ZNF205, C11orf91, ATP5F1B, RAET1E-AS1, ENSG00000274647, APOL4, COL6A4P1, ENSG00000245112, TNKS2, ENSG00000237004, AP2B1, ENSG00000269321, DNASE1L3, MIR1180, ENSG00000274381, ENSG00000279152, ENSG00000259555, CDK5RAP2, PAIP1P1, CCDC163,
PHLPP1, SORCS3, ANKUB1, KLHL33, REPS2, DUSP18, SPECC1, CARMIL2P1, WTIP, FBF1, LRRTM2, D2HGDH, LHX4, CSNK1G2, PATL1, FCAMR, LINC02018, SLC26A7, DDR1, CALML4, LMF1, ENTREP1, MTCO2P22, ENSG00000250770, ZNF575,
SYT8, GNL2, RN7SL718P, STK40, ENSG00000270455, FBXL19, ENSG00000281182, ENSG00000255663, LINC02273, DERL3, FZD1, REPS1, ALG5, AC011510.1, MAP3K4-AS1, LRRC43, ZNF154, AL163953.1, SLC66A2, LCIIAR, STIM2-AS1, BCOR, SHFL, AP5Z1, CFAP65-AS1,
ENSG00000267142, ENSG00000206120, ARHGEF19-AS1, SYNDIG1L, ERICH6, FAM149B1, TM2D3, KIF6, AQP10, ZNF343, FCHO2, ENSG00000224758, SAMD3, BLOC1S1, RN7SL738P, AC004930.1, PIK3CA, AC243773.2, MCC, BMP4, RNA5SP324, AP3D1, ENSG00000279676, ZBTB46, ZC3H3,
MAP4K1, IRAK1BP1, PIGG, IFI35, SNX25P1, ENSG00000248861, CMTM4, PKMYT1, ZNF181, TFIP11-DT, SLC25A11, FCMR, ENSG00000233203, ENSG00000235253, USP35, ENSG00000274775, ZNF737, LOC100420336, GPR39, LOC124906892, DNAI3, KCND2, RTF1, MIR4476, NFIA-AS1,
ANP32A, AP000350.5, ARID4A, GALNTL5, ENSG00000183674, AC010245.2, ABCD4, FRG1BP, STK17B, ZC3H14, SATB2, RNA5SP531, MIR609, ENSG00000259130, LINC01356, NUDT13, ENSG00000278324, EBPL, ZNF92, ATP7A, TMEM198B, GRM4, ATP9B, ARMC7, RPSAP40,
ENSG00000251301, CD63-AS1, GABPB1, ENSG00000283352, AC135895.1, DDB2, ENSG00000275527, RPS6KC1, ENSG00000261431, TIE1, EIF4E2, AC004825.2, TNFRSF10A, SLC44A2, LOC124907725, ATP6V1D, S100Z, ENSG00000231231, RAD21-AS1, ENSG00000220412, C5AR2, DARS1-AS1, ENSG00000229291, HIRA, LOC102723838,
BCL2, MPHOSPH10, SPTBN4, ENSG00000278863, PHF14, CASC18, DEDD, SLCO2B1, ZNF764, CRY1, PAMR1, EGF, AL133551.1, ENSG00000279368, ENSG00000224388, ENSG00000250346, BCAT2, IL33R, LINC01018, MTIF2, LOC105371735, OR56B3P, RAD21L1, CCNJL, PRPF6,
C1GALT1, ENGASE, UBE2S, RPS9P2, ASAP2, RNU6-730P, RNVU1-2, AKAP3, HSPB2, ENSG00000275919, SNRK, SUGT1-DT, AC114488.3, ACTN4P1, AL512604.3, ADH5, ENSG00000227438, MTCO3P23, RN7SL203P, STK38L, NUDC, NEK2, LINC01864, C17orf75, GDF2,
LINC00654, WIF1, LINC02950, ENSG00000230119, CXCR1, BTNL8, CCDC97, LOC124904478, ZNF229, ZKSCAN2-DT, CSMD2, KCNK3, AL353651.1, FANCD2OS, LINC01979, DMPK, BICRA, RNU4ATAC14P, TUBA1A, ETFRF1, ENSG00000261588, SNX32, DHX30, AC069234.4, LINC00028,
SNORD34, ARL6IP6, DENND2C, AL450992.1, CUL4B, RNMT, RN7SL335P, SNORD15A, ENSG00000248394, SNORD73A, ENSG00000173366, CENPX, ENSG00000277583, DGKI, MOCS1, HDHD5, MBD3L1, SDHAP1, HTATSF1, AC007923.4, C2, ENSG00000225710, FILIP1L, H2AC20, ENSG00000271380,
CDK1, ENSG00000269667, AC027031.2, LOC124900275, CYSRT1, IL10RB, DLG2, WASHC2FP, NOP14, TMEM30CP, DBF4, FGD4, FKTN, NFKBIL1, AC022113.1, ATP6V1G1, ENSG00000236519, GNPDA2, MIR3153, FAM162A, ETNK2, ZNF569, PSMD6-AS2, CHST2, RPL37P6,
NUCB1-AS1, BEND3, DNAJB12, RAB1A, GAD1, AL158152.2, ANO1, ENSG00000258691, ENSG00000272281, KCNH4, ENSG00000267188, SMIM19, MSH5, MIR5688, GABBR2, GTF3A, PMEL, MTCP1, EEF1A1P23, ENSG00000259088, RPS6KA1, ANKRD39, UBQLN1, FGF14, FOS,
OOEP, RPS6P16, THAP7-AS1, ENSG00000229473, PDK2, EID1, AC106782.5, GLYR1, MED20, TMPOP2, ENSG00000260093, SNHG3, ARGFX, RNA5SP334, ARHGEF19, MIR5708, GABRB3, CCM2, ATAD3B, MIR1976, ENSG00000244167, RPS2P3, HS3ST3B1, AP1M1, LOC100289230,
WDFY4, TSHZ3, GABBR1, MTCO3P22, USP18, ABCG1, ENSG00000279628, NME9, ENSG00000234590, AC079447.1, SNRPD1, STK36, SGO2, HEXA-AS1, AC051619.6, KIAA1217, NSMCE1-DT, LY6G6F-LY6G6D, RAPGEF6, GLUD1P2, MAPK7, PNKD, RPS26P59, ENSG00000273269, PABIR2,
LMNTD2, LOC124905349, LINC02410, C1orf226, RNU6-876P, SCAF1, MESP2, AC044839.2, PCDH15, MPP2, TTC36-AS1, POU2AF3, NKIRAS1, MAN2B1, MT-TS2, LOC105375992, SULT6B1, HSPA8, PCYT1A, ENSG00000258082, BLOC1S6, TRAPPC8, PSMB4, ENSG00000206828, KCTD6,
LIMS1, MYBL2, LOC124906348, LOC105373418, TRIM22, ENSG00000253798, TRIM16L, NT5E, FPGT, NIBAN3, AC055811.1, ENSG00000244247, NPM1P17, ENSG00000231071, PRMT2, NCBP2AS2, DDX5, AC023481.1, MARK2P19, SLC25A38, RABEP1, ENSG00000204060, AC114776.1, AL360169.1, RAB8B,
TDRD12, ENSG00000214222, TAX1BP1, LINC02071, MRPL42, BRICD5, AL390816.1, NBPF1, RPL36P10, CLEC16A, ENSG00000214051, ENSG00000280326, ENSG00000259953, P2RX4, GPR173, PLBD1, SRRM2, ENSG00000279268, ATP5MK, CEACAM6, NAA50, NPTN, KRTAP12-5P, ITLN2, PSMF1,
IL10, RSL24D1, ENSG00000256847, ENSG00000257883, AL009181.1, ZNF572, PDLIM1P4, ENSG00000260971, INTS6L, NKRF, CLIC5, AVPR2, PTOV1, FAM163A, RNF130, IRF1, ENSG00000253772, AP003717.1, LOC124907890, SMAD3, AC091820.2, SCLT1, MESP1, SECISBP2L, AC087627.1,
AC110285.6, RNA5SP144, GPR75, RPL7AP22, HIPK3, MIR137HG, MTSS1, ACP3, NEK5, PSKH1, AC134349.1, SLC39A10, AC090229.1, IL11RA, ABCC10, VPS37B, CRNKL1, SYNPO2, SLC16A9, TMEM236, LINC02530, ANXA3, ENSG00000224727, SLC12A3, PRELID1P7,
ENSG00000227610, TMEM97, ENO1-AS1, SMIM1, ENSG00000272692, CYP51A1, FAM135A, PRG2, DIPK1C, FAIM, GSDMC, TRMT10A, UBTF, AL049829.2, PHF12, MIA, ENSG00000254481, LANCL3, LATS1, PRICKLE2-DT, LINC02971, MIR6806, PSME3, ENSG00000249601, ENSG00000281760,
OR7E19P, LRRC52, GP6, DYRK1B, SUCLG1, ENSG00000228305, CCDC38, LTBP1, ENSG00000236437, TSPAN9, CCDC102B, UQCC3, ENSG00000276722, CENPV, AC009148.1, ATG7, ENSG00000253364, NEK4, AC007861.2, CDC20-DT, AL353689.2, WAPL, SNORD13, PMPCB, ENSG00000237073,
H2AC12, OGDHL, DDIT4, AKIP1, POLR2G, KLKP1, FMR1, AC091167.5, FXYD6, LINC01623, DPY19L2, PSME4, MIR600HG, TOR1B, CLNK, SACK1E, SEPTIN7P12, MIR4473, AC133919.2, BLM, ENSG00000251184, RALY, CCDC85C, ENSG00000219565, ENSG00000267146,
MEGF8, CRTC1, LOC100286997, STYK1, LINC02404, ZNF335, BCL2L11, ENSG00000280239, MIR3198-1, RAB29, HMGB3, LINC01258, CALN1, KIF1A, ENSG00000253913, EPHA2, ENSG00000223505, CAMTA2, CDH16, PRKAR1B, AC055717.2, ANO8, ENSG00000238045, MIR4512, SPMIP6,
ENSG00000279320, CD300LG, DUSP22, CDKN2B-AS1, ZNF211, ITGB4, PTCH1, ENSG00000228918, CPT2, ENSG00000244086, MAMSTR, SNORD38A, STIMATE-MUSTN1, RPL19P19, SERPINA13P, ENSG00000259676, SLC48A1, BPHL, ENSG00000277513, MIR3145, AC233701.1, RTTN, BRIX1, ZDHHC13, MIR7845,
DYDC2, ZDHHC16, MIR378D2HG, NFYB, ELMO2P1, MIR188, TMEM17, JAK2, LINC01694, KCNG3, NUMA1, H3C8, ENSG00000263212, AC145285.6, PROKR1, BAD, ATP23, SDC1, ENSG00000229086, CA5BP1, MPHOSPH8, ENSG00000196826, LINC01227, CT62, OOSP2,
GTF2F2, IGLV3-27, MOCS2-DT, VPS26C, ACE2, RTN1, SCAF4, SPRR2E, ENSG00000227854, AC023906.3, INTS14, JAKMIP1-DT, SF3A2, ADD3-AS1, ABRACL, GRIN2A, DHCR7-DT, RNF141, IL2RG, CAPN3, ARHGAP45, RPL26P8, ENSG00000250339, LINC02868, NCKAP1L,
TH2LCRR, ENSG00000271711, ATP2B4, ALKBH4, ATMIN, MIR4479, LEMD1-AS1, RAP2B, MRPL30, AL139130.1, AC090109.1, ENSG00000235058, PITPNM3, HOXA3, PHF10, LRIG2, RNA5SP347, TRIM10, ARHGEF33, LOC124901508, RPL7L1P12, SNORD115-3, ENSG00000260101, DEFB131B, CDIP1,
PVR, ENSG00000280308, ENSG00000279329, ENSG00000164053, MED27, ENSG00000234233, ENSG00000260274, XRN1, AC079610.1, AL122008.1, FHDC1, AC011601.1, XK, KCNK2, GAR1-DT, GANAB, ENSG00000271949, AL603832.1, DUBR, TRBV13, ENSG00000234556, ENSG00000270670, VLDLR, PDZD7, ENSG00000232725,
ENSG00000271002, ZNF671, HDAC5, ENSG00000232063, LOC124903567, AC136475.5, LOC441239, MTFR2, LOC124906712, ENSG00000279598, DOCK9, TM9SF3, RNVU1-27, TMEM179B, ENSG00000280331, PFN2, SOAT1, PRR29, LINC01547, ENSG00000178556, NEIL3, CFAP410, ENSG00000231550, AC093831.1, DCDC2B,
ENSG00000273015, BPI, SULT1C5P, CELF3, ENSG00000224427, MAPRE3, CEP57, SNX18, SCML4, LIMD1, FLNC-AS1, RN7SKP119, ENSG00000275015, GNA15-DT, DGCR5, GID4, ENSG00000279164, ZCCHC18, ENSG00000278894, ZNF544, AC007881.2, MAD2L1BP, OR13K1P, TIALD, IL9RP4,
CCDC121, WDFY2, TVP23A, CDCA4P1, ENSG00000225979, ZNFX1, PHGDH, ETV2, AP001160.2, GPATCH11, AC100778.2, PTPRN, ENSG00000226933, S100P, TCIM, RBCK1, ENSG00000282501, AL355870.1, ENSG00000250984, LINC01743, ZNF615, ENSG00000273062, ENSG00000119812, LINC00479, ZNF662,
ENSG00000270354, CHST11, ACTG1, SLC71A2, PGAP6, ENSG00000280734, ZNF484, ENSG00000248101, GSAP, SNORD114-29, P4HA2-AS1, PIK3CB, ACTG1P15, SNORD19, ARHGAP15, SLC25A15, ENSG00000279601, ENSG00000251838, ZNF438, PLEKHF1, LYPD6, APOBEC3G, SURF6, COMMD2, C9orf152,
MARCHF10, ENSG00000262728, KIF14, PGM5P3-AS1, AP001412.1, ENSG00000223455, ZNF696, AC114730.2, ODAD3, FSBP, SPRR2F, ANXA11, PAK4, ENSG00000275078, MIR101-1, PYGL, PARP9, KRT8P38, DNAAF5, ENSG00000262099, RASGEF1A, TXNRD1, ZBBX, SLC38A1, ARHGAP35,
AC007285.2, TSNARE1, ASS1P3, RNA5SP359, RPE, ITPK1, CCDC162P, AC023137.1, ENSG00000226212, NBEAL1, MDS2, PCAT7, OTUD4, SLX4IP, ARMCX4, RPL35AP37, MIR4425, TEP1, C11orf96, ENSG00000253884, GATM, AL513324.1, MIR124-2HG, TAFA5, Z97653.1,
LOC101928295, RPS15P9, CFAP298, TSGA10, ENSG00000233674, VCF1, DESI2, DUSP6, CHORDC1, STXBP3, MTG2, CAPRIN2, PCBP1-AS1, USP6, TDG, ENSG00000200708, TEX14BP, CPZ, LINC02560, BASP1, ENSG00000229143, REXO4, ENSG00000213201, VSTM1, TP73,
LMO4, AC105275.1, AC010336.1, COG3, ENSG00000268267, LRRK2, ZNF761, DUSP26, STXBP4, ENSG00000250496, PTF1A, SMC6, ST3GAL4, KLK6, MIRLET7A1HG, ALB, GPS1, ABCC4, PMEPA1, UBE2Q2P1, AC026347.1, GLB1L2, ZNF66, PTCHD4, TMOD1,
RN7SKP73, LINC01511, RAD54B, ALDH2, GPR4, PPIH, ENSG00000229007, CCL1, TACR1, SMIM13, TXLNG, UBE2E3, NFKBID, NKAIN2, ENSG00000273812, HLF, SMS, CALY, LYZ, PLXNA1, HNRNPMP2, AL022067.1, POFUT4, ENSG00000253606, PAQR9,
GTF2A2, ZNF703, FAM86C2P, ENSG00000270542, LIPT2-AS1, UROD, AC009831.1, AC020661.4, RAB13, ADAT3, SELE, CFAP69P1, GPC4, NDRG3, ENSG00000228638, ZNF76, CCNG1, MIR124-3, RBM27-POU4F3, TBC1D3P7, LINC00687, LINC01680, RPRD2, ENPP5, AP1AR,
ENSG00000243974, BAG3, XKR9, ENSG00000280364, ENSG00000226081, TRBC2, MACO1, NPEPPSP1, MIR4734, RN7SL672P, H3C4, ARMC1, CEBPD, AC254633.1, POLN, PATL2, ENSG00000227540, CACNB4, H3P25, CENPU, AC005523.1, SYTL3, SLC43A2, LOC107984827, CNTD1,
ENSG00000218226, ZNF317, LRRC14, LOC317727, ASB16-AS1, LOC105371083, ENSG00000247699, SMC1B, C4orf51, MIR548AT, LIN52, ENSG00000277427, MIOX, ENSG00000259657, HYAL3, ENSG00000267334, DGKH, GAN, TRAJ44, ENSG00000213160, IRF7, ENSG00000250900, AC022188.1, ENSG00000260213, SERPINB1,
ENSG00000254223, SLC36A4, ENSG00000254979, NTMT1, IL18RAP, CCR3, ENSG00000230612, SMCR8, GRID1-AS1, PRSS41, SLC12A2-DT, PYROXD1, INSYN1, FLJ33534, PGR, MIR664A, UCHL5, XNDC1N, KIAA0825, GPR132, ENSG00000267656, TMEM238, AL035420.3, ANKEF1, NKX2-3,
ENSG00000273189, RRAGB, LIMK1, IGSF21, CACNG7, STAG1, RPL35, TRAP1, POLR3G, RBM46, SNORA3C, ENSG00000236710, ENSG00000278963, CCHCR1, TSTD3, ENSG00000283332, DEFB130C, HAUS5-DT, MAP3K12, PSMD14-DT, HERC3, DUS3L, ENSG00000233491, IRX3, EEFSEC,
AL033528.2, PRDM10-DT, GCNT2P1, ENSG00000270868, ENSG00000226233, VIM-AS1, PATL1-DT, MT-TC, ARPC2, AL353803.2, ENSG00000281635, LRFN4, ENSG00000237077, SFI1, ZNF606-AS1, PDGFRA, ENSG00000265257, MAG, HCG25, NDUFB11, TTC28, ZNF202, ENSG00000257433, PSTPIP2, ENSG00000214121,
MIR148A, UQCRHP4, ENSG00000255166, MBNL1-AS1, AC079148.1, LINGO1, ENSG00000234261, DLX4, ABCA13, TYSND1, RNU2-45P, PPM1E, COPS8, PODN, Z99774.1, TLCD5, ELP1, IRAG2, AC104564.3, ENSG00000203855, SNORA8, ZNF566, AL359915.1, PAM16, DROSHA,
SNORA21B, FOXC1, RNU6-1187P, RPL5P9, ANKRD49, DCTN5, KCNE2, BEND4, MIR2392, ENSG00000273637, ENSG00000275161, MIR4268, CIBAR1, FCSK, SPATA6, ATP6V1G2-DDX39B, QARS1, NME1-NME2, UNC93B1, ASRGL1, IP6K2, ENSG00000231150, POLQ, AP001020.3, DSC2,
AC022726.1, PARP3, GRK3, ATXN1L, FOXRED1, LINC02831, GPR6, STOML2, MAN1B1, BUB1B, SLC25A20, LINC00454, ENSG00000259859, COX20, SUSD4, AC131235.3, ANKDD1B, TMEM191A, MFAP1, CCBE1, CACNA1G-AS1, INTS13, NEBL, AL023693.1, RN7SL132P,
NPC2, SOX21-AS1, ENSG00000227623, ENSG00000235501, SCUBE1, C1orf116, EDRF1-AS1, ADNP-AS1, ACD, LOC100419572, SLC9A3-OT1, OAS2, EFHB, ENSG00000257390, AC135050.4, HYCC1, SH3TC1, MIR320C1, FASTK, ENSG00000277124, AL136131.2, RHEBL1, IRF2BP1, AC117503.1, AC005034.3,
ENSG00000260678, MIR548AQ, UBA3, BBX, RO60, APOC4, MIR6821, ZC3H12D, PEAK1, SHISA5, CD40, SNX9, AC090116.1, AC114956.3, ENSG00000253760, TSKS, ENSG00000260395, ARHGAP44, TSNAX-DISC1, AC103691.2, ENSG00000253552, EEF1A1P8, OTUD7A, THAP12, SIAH2,
FAR1, CD38, ENSG00000223508, BGLAP, LOC730668, ENSG00000234607, RNU6-501P, AC107308.1, ENSG00000279035, TUBAP14, ACTR8, FOXK2, PSD4, ABHD8, JMJD4, SRRD, ITFG2, AC022447.2, ITM2B, PHLDB2, ASTL, ZDBF2, RNU6-908P, MLYCD, AC147067.1,
AC025178.1, ANKRD53, BIK, ENSG00000115239, AC005540.1, INSL6, AMPD3, AC022784.6, IQCB1, RNU7-38P, POLR2M, EXPH5, ENSG00000279979, LOC105371757, AC009403.2, TJAP1, DMAP1, NELFE, RPL38, NAXD-AS1, PAXIP1, SEMA3F-AS1, PVRIG, ZBTB10, MTARC1,
GDAP2, AC006213.4, SLFN12, AC243571.2, ENSG00000253483, LOC124900461, HERPUD2, SNAI3, SLC25A18, CASKIN2, ARL6IP1, ENSG00000279803, HS3ST2, TNK2, CRYZL2P, UBE2V2, ENSG00000281825, TGIF2-RAB5IF, KIF17, RPL3L, M6PR, TPSG1, WIZ, PKP4, AC022098.2,
AC007036.2, MRPL1, GOSR2, TMEM100, AC091564.6, RNU6-824P, AL031123.2, DES, AC008878.4, ZNF2, RPS6KA2-IT1, MAHAC, LOC124905170, EMILIN3, NAV1, WNT5A, MIR6871, DPH1, MICA, ENSG00000262879, AL513211.1, FOXP4-AS1, FBXO34-AS1, DOT1L-AS1, AC005394.1,
UGT2B15, CAMK2N1, SRP72P1, ENSG00000225990, FASTKD5, EEIG1, PAOX, FKBP1B, LOC124904154, TMED7-TICAM2, TOP3B, IQCF2, SHLD3, RNU6-1201P, ENSG00000197582, ENSG00000274748, FBXO45, ZNF546, ENSG00000219700, RNU6-1039P, KLHL4, GLIPR2, PROX2, ENSG00000282840, ENSG00000229367,
NECTIN2, ZNF232-AS1, NEB, SPINDOC, ENSG00000279861, ATP6V0D2, ENSG00000237490, LOC124901165, AC005332.5, WIPF2, LPCAT4, PPP5D1P, ENSG00000259375, TST, GTF3C1, RNA5SP35, PLCD4, EIF3M, MIR4441, AL158071.4, AC079336.1, CCDC140, OCSTAMP, LOC102724434, OR4X1,
SH3BP2, COG2, MROH1, HCFC2, AL031432.3, ENSG00000255234, ENSG00000223282, RNU1-75P, UBAP2, LRRC52-AS1, LINC02901, GRIN2B, GPR156, PPARG, ENSG00000233792, CDH13-AS2, ENSG00000237139, COA6, H2AC14, AC022558.1, GLIPR1L2, TSC22D1-AS1, CCND2-AS1, TATDN2, SYCE1L,
MAP3K20, ENSG00000228657, SFXN1, GS1-24F4.2, ENSG00000105793, PHYHIP, KCNIP2, SUGT1P3, ST7-AS2, AMIGO3, LOC102724446, HAPLN1, RNU6-1110P, LOC107986208, ZNF493, ACTA1, AL022724.2, ENSG00000280414, PLA2G10P1, ENSG00000249334, PPP1R14B-AS1, LOC100420385, MR1, ZSWIM6, ENSG00000275134,
KLHL18, PPIL4, AC244090.3, HELZ2, BHLHE22-AS1, TRIM41, TMX3, BTAF1, C8orf58, NME1, SLC38A2, MRPL35, RPL7P18, TBC1D22B, RASGRF1, KCTD11, AGBL4, ANGPTL1, IL17RE, TMCO1, CCL22, GORAB-AS1, GLULP1, COX16, LOC124900179,
ENSG00000179362, AC120024.1, ENSG00000226954, DGKK, HLA-J, KCTD13, NCALD, ENSG00000250762, SPATA22, LIX1L, LINC01363, AGFG2, ENSG00000254013, HOXB8, ENSG00000281855, VANGL1, RILPL2, AC106886.3, PCDH1, AC087286.4, EDC4, CHPT1, ENSG00000246100, RNU6-1250P, JUNB,
ENSG00000258590, SLC12A5-AS1, ZNF397, PRAME, RPL26, ACIN1, KLHL24, OR2J2, ZNF446, SLC25A1, NAE1, TRGJ1, APOE, DNAH6, ENSG00000186047, ANGPTL2, LOXHD1, ENSG00000215440, ZNF468, RNA5SP213, ENSG00000232554, TRIT1, AC027290.1, AKAP10, LGMN,
AC092171.4, RPS16, CTSE, TMPRSS9, AC012531.1, SEMA3D, ENSG00000258101, ARG2, ATP2B2, RIBC2, NEUROD4, ENSG00000275646, LRRC56, RDM1P5, OSBPL6, ANKRD40CL, ENSG00000280744, CSDC2, STAP2, PIK3CA-DT, MT1X, BAZ1B, FILIP1, AC243960.3, RPS6KL1,
LMBR1L, GJB7, LOC101928016, RAVER1, LZTS2, EFR3B, VPREB1, ENSG00000256637, OR6P1, POLR3D, CHD9, PNMA8A, MIR300, SNORD114-12, LINC02583, AL161729.1, SIGIRR, RN7SL413P, OSGEPL1, ELP4, TMEM91, EIF2AP4, RUNX2, MIDEAS-AS1, AP003096.1,
ENSG00000233170, ZNF433, AL162595.2, ENSG00000268438, RPL26P31, MPI, GUCD1, ZNF516-AS1, MRPL18, AC126773.6, ENSG00000203497, C10orf95, CDC37L1, ZNF839, ADSS2, CDK2, CFAP91, LOC107984948, TCN2, APOL6, LINC00581, SMIM20, AC005972.1, MAN2B2, LOC124902453,
MIR2355, ITGAE, ENSG00000227817, ZNF79, SH3RF3, CD99L2, SNORD115-20, PARK7, ENSG00000270024, ENSG00000227702, ZNF598, TAPBPL, SCAMP2, EHD1, CACNA2D1, C1orf94, GINM1, LOC107984010, ENSG00000228340, ZNF879, CUTA, MATCAP2, ENSG00000253683, TGM4, ENSG00000181355,
PHETA2, ENSG00000243027, PLEKHG6, PSMC6, PRLHR, AKR1C6P, AURKA, OVOL1, TNFRSF10C, ENSG00000228956, GTPBP8, LINC03084, LOC124900430, SYNGR4, SETD5, IL17D, CAMLG, PTGER3, TRIM3, RNU1-32P, RNU5A-1, PPME1, TTC9C, ENSG00000242791, RCSD1,
ENSG00000270504, POLR2B, ATP6V1A, LINC01708, RNA5SP361, RPL31P24, TPRG1, DOLK, ZFP14, SLC11A1, UNG, SDHC, AC015712.7, SKIC8, MIR1282, FLJ30679, TMT1B, COL11A1, PON2, PREPL, CFAP45, ENSG00000241690, POLDIP2, ENSG00000231920, NR4A2,
ENSG00000254853, SVEP1, KCNK17, SLC35D1, ENSG00000275414, LRPAP1, HTD2, LMLN, FABP5, RTCB, MRPL2, ENSG00000275645, ENSG00000175779, LOC105375924, LUNAR1, KLF10, CCL3L3, MARCHF6-DT, LY75-CD302, ZNF529-AS1, HMBS, ENSG00000217643, ENSG00000186854, MIXL1, MRTO4,
AMBRA1, PCNX4-DT, RN7SL717P, MAST4, ENSG00000253866, RPL7L1, TSR1, AL365356.4, RPS10-NUDT3, H3C11, AHCTF1, AL049871.1, ENSG00000259467, ENSG00000170919, RNA5SP40, LAS1L, ENSG00000227492, ENSG00000233720, RPL34, ENSG00000248275, LOC124903037, SMIM5, RPL23AP65, ZNF805, RNA5SP345,
FAABTP, KCNK7, CAPN14, PLEKHF2, ERO1B, AL020994.1, ENSG00000182109, PARD3, TNFRSF11A, DCLRE1B, LINC02889, RNU7-55P, PARVA, MOCOS, FAM50B, COPB1, KCNMB3, DNAJC25, NDUFB1P2, INTS6-AS1, ZNF296, ARHGAP42, A2M, CFAP276, F12,
GPR157, CHRM5, ENSG00000279625, CLNS1A, PDE4DIP, GORASP1, SUMO2, NAP1L4, OR7E46P, RFKP6, WIPI1, BLTP3A, AC005562.1, ENSG00000215572, AC005391.1, PTGER4P2-CDK2AP2P2, ANO9, RPS21, MBD5, TOMM6, AL359711.2, RRM2B, GTPBP1, ENSG00000270532, SPTLC3,
ENSG00000260219, ANKLE1, ENSG00000256494, AC074050.2, ENSG00000281676, RIPK3, ALAS2, AC011632.2, RN7SKP204, TBX19, ENSG00000283155, HDIP1, RGCC, APBA1, TUFM, ACYP2, ENSG00000250573, ENSG00000234925, DYNLT4, NOS2, ENSG00000244036, AC097359.3, YIPF4, ENSG00000283635, MYPOP,
LAMC1, ENSG00000236796, SLC35E3, AL136460.1, ADAM32, RPS2P6, ENSG00000258284, PRDM6-AS1, C1orf53, PRRC2C, ENSG00000279925, MED13L, UBXN11, RNU5E-7P, RNU6-656P, ENSG00000251066, LTAP1, GGA1, TMEM38A, STRIP2, SF3B2, CDKN3, CKS1B, CPE, ENSG00000271202,
MT-ATP8, RAB27B, ENSG00000196096, RN7SKP267, RARS2, RNA5SP43, ENSG00000245958, LOC124904242, SKOR2, SCARNA13, DHRS4L1, AC084036.1, MAGEF1, ENSG00000259232, MLF1-DT, ENSG00000235333, ENSG00000260382, ASB1, CENPB, NIPBL, RNF126P1, TUBB6, ENSG00000260622, UFD1-AS1, ENSG00000226886,
SDHAF1, AC099811.5, BNIP3L, MMP3, ENSG00000273628, RFC2, SEL1L2, ENSG00000259950, ENSG00000229766, ENSG00000223866, KCNE3, TTC4, SART1, TARM1, ASXL2, OLIG3, COL4A3, ANKLE2, ENSG00000234282, VPS9D1, EPB41L2, AIG1, MISFA, LINC00254, LINC01891,
MBD4, CCDC9, AC108067.1, AC245060.6, ZNF684, ABHD10, HSPA1L, ENSG00000254727, PSEN2, GPX5, ENSG00000243495, CDON, FAT2, LOC105371006, AL390066.1, AL354733.2, RNU6-10P, RNASE2, AKIRIN1, HEYL, KLHL25P1, WEE2P1, RPL9P20, NKAPD1, ZNF276,
NPM1P48, DDAH2, ENSG00000277460, COG8, FAM8A1, ENSG00000280184, ENSG00000233292, UMPS, ADAM19, ZNF334, EVL, LOC105370947, ENSG00000243479, ENSG00000174028, RPL13P, WDPCP, PRSS21, RAB18, OLA1, PNMT, AC026191.1, GGPS1, SCYL2P1, ENSG00000227938, IGHV3-48,
SNORD64, TIMM9, ENSG00000235010, GMDS-DT, CNPY2, RNU6-87P, UQCR10, TMEM18, BTBD7, AC010761.2, ENSG00000213400, ENSG00000280060, AC009108.2, OLFML2B, AC100801.1, GEMIN2, OSTN-AS1, RAB19, ENSG00000248846, TRDMT1, ZNF233, AL590714.1, ENSG00000213080, SLC22A14, LEF1-AS1,
CHRNA4, ENSG00000220871, WDR87BP, LINC01431, TOMM7, NR5A1, ENSG00000236636, UBE2G2, MED13, BFAR, PSMD2, ENSG00000279214, AP000688.3, ENSG00000255139, DAZL, ENSG00000254554, ENSG00000255552, YTHDF2, CHEK2P2, CHCHD7, AC100847.1, ENSG00000224825, ENSG00000274414, ZNF77, ZNF536,
AC008764.2, ENSG00000269028, DAG1, AC007216.3, ENSG00000261485, ENSG00000279235, ENSG00000273674, ENSG00000184414, VAC14, BTLA, MLNR, HMBOX1, TIMM44, TRAPPC6B, MIR3199-2, FTCDNL1, TACR3-AS1, CD44, TEX10, RRP1B, LINC02824, AOC1, TMEM263-DT, DENND5A, ENSG00000268157,
MED21, LINC00926, PRDM16-DT, OR1A1, BAG5, BABAM1, KRTAP12-1, ENSG00000232897, LILRA1, MAGEB2, PRR5-ARHGAP8, SLC38A5, YEATS2, ENSG00000261067, RHOC, TMEM234, PROX1, SCAND1, ENSG00000259669, HTR1B, TMC6, LVRN, FAM220A, KIFC1, ENSG00000259142,
ERMP1, AC087664.1, IGFBP3, PAN3, EGFR, CCT6P3, GLI1, ENSG00000214429, DENND2B, BTN3A3, TMEM259, ENSG00000279460, SEC24B, YIPF5, LARP4, PTGDR2, PABPC1, C8orf33, ENSG00000258863, ANKRD55-AS1, OXGR1, CYRIA, C1QTNF12, ENSG00000234699, ALOX15,
ENSG00000224128, PRR7, ADORA3, ENSG00000254479, MIR365BHG, RPL37A-DT, EFS, ZNF362, GYPE, SVOPL, MASCRNA, ENSG00000241146, ARIH1, AL050327.1, RN7SL1, SRSF3, SNORA48, ENSG00000272921, ENSG00000227141, AC021739.2, TMEM9B, AP005202.1, ENSG00000277227, DMRT2, SFTPB,
LARP1BP2, SYT7, RNA5SP429, SLC25A12, HNRNPA1, SLC1A2-AS2, HMGN1P32, AC012307.1, PRKCH, TMEM45B, FRY, LINC01291, GPM6A, WASH3P, GNG2, ENSG00000224231, AL158211.3, THAP8, ENSG00000217746, CRYBG2, ADAM22, COL1A2, OR13F1, LINC01875, TAMALIN,
PTPN23, ENSG00000254762, ENSG00000271357, LINC02024, ENSG00000250692, TMEM208, AC018690.1, ENSG00000253330, AC023595.1, MCAT, DEFB124, SHLD1, NEU1, PXMP4, RELN, ENSG00000236008, ELN-AS1, MIR4748, ENSG00000258017, PHACTR2P1, ENSG00000241456, ANKH, ENSG00000254536, ENSG00000203441, MIR5689HG,
ENSG00000245768, KCTD10, TEX26-AS2, NEUROG3, LINC01303, WSB1, ITIH5, GALNT5, HYAL2, NBPF25P, AC108868.2, STK4, ZNF878, CASP10, RBPJ, DMTN, ENSG00000283263, HERC1, ENSG00000227532, AL157955.1, ASPHD2, LY96, F2RL2, TRGV5P, SCRN1,
SMYD2, MT-TY, ENSG00000259316, MRPL3, PPFIA4, ENSG00000248996, ENSG00000275630, DNPEP, ENSG00000279484, CDH20, ENSG00000214581, WWC2-AS1, DEFB133, C8orf76, TMEM38B, OR52N2, DVL3, ENSG00000237499, NUTM2B-AS1, UBA6-DT, MIR3667HG, SHCBP1L, FXYD3, MIR759, CFAP92,
IGHD3-9, TNRC6C, AC007686.3, THNSL2, ENSG00000262302, APP, ZNF160, SLC13A1, TP53I3, RNU6-792P, SYCE1, LOC124900305, RPL21P39, CLEC18B, DEF8, VAV3, ENSG00000265799, SLC49A4, LINC00520, COQ8A, PEX2, ENSG00000130703, C2CD5, CDH2, ENSG00000063587,
RETREG2, PRPF38A, ENSG00000255505, LINC00852, BCL2L14, PHYHD1, TTLL4, PRKCZ-AS1, LHX2, ENSG00000232882, AC111194.1, RTP3, TACR3, ENSG00000279489, SNORA36A, LY6K, RN7SL538P, NQO2-AS1, SREBF2, RBPMS-AS1, HIPK1-AS1, AC010973.2, RNVU1-22, ENSG00000272869, ENSG00000232480,
RRP36, GML, ENSG00000236021, TENT5B, EXOSC1, RNA5SP303, AL049775.2, ZFP28-DT, AHRR, ZNF274, RNU4-41P, SNORD48, ENSG00000183239, ENSG00000260498, ENSG00000223377, CDH1, ATP6V1C1, LIPE, MAP6D1, LOC115308161, NPAT, AL033504.1, SPRTN, RNF166, ENSG00000259279,
RPL7AP52, METAP2, AC006115.1, MYO9B, CTDP1-DT, GSKIP, IGF2BP2-AS1, ENO1, PGM2, GNA13, ZBTB40, LOC100421100, NOMO2, CYP24A1, SPAG9, ALG6, OTUD6B-AS1, PGLS-DT, DLGAP1-AS6, LINC01907, LOC105370532, CD1C, CLVS2, NAPA, ENSG00000238279,
ARF1, ENSG00000229694, C14orf119, AC106028.2, NT5M, ENSG00000267570, ENSG00000233871, VCPKMT, IQGAP2-AS1, HDC, ENSG00000243007, ENSG00000269243, ENSG00000274154, MISO1, SDHB, DUT, THBS3-AS1, IFT25, METTL22, CRACR2A, ENSG00000237361, ENSG00000228236, CDC42SE1, IFRD2, FOXN2,
WDR97, AIF1, AC087477.5, DBIL5P, ENSG00000272967, AL355073.1, ENSG00000270798, ATXN3, QTMAN-AS1, APOBEC3F, ENSG00000254929, HCK, ZNF564, FIRRE, ENSG00000254680, ENSG00000270780, KRTCAP2, PSRC1, AC106821.1, ST8SIA6-AS1, ENSG00000279617, MTND2P7, LINC00278, BCKDK, ELOVL1,
ENSG00000280432, AL158832.1, RFTN1, KIF23-AS1, PHKB, EPHA1, NDUFAF5, IL10RA, AC008608.2, NDUFAF3, ENSG00000275328, ENSG00000279117, AC005082.1, PNP, ENSG00000240416, FBXW4, AC090409.2, MARCHF4, SELENBP1, AKAP9, HTR5BP, SNCAIP-AS3, PNMA8B, HNRNPH3, ENSG00000250061,
ENSG00000237130, FGF12, MIR23A, GPA33, MDH1B, ENSG00000231470, GOLPH3, AC096577.1, PHF11, CIAO2A, HYMAI, HMG20B, OR2W1-AS1, CXCL17, EMILIN1, HRG, ZNF512B, CHURC1-FNTB, KDM7A-DT, TNFSF8, ENSG00000240751, JMJD1C-AS1, LRRC3-DT, ENSG00000275559, ZNF350,
ENSG00000279475, SKOR1, CMKLR2, ABCD1, FARP1, ENSG00000258887, ERGIC1, OSGEP, LOC105378073, KEL, MIR4711, SMCO1, LINC02516, S100A4, COX19, EGOT, PITX2, MT-RNR1, LMAN1L, PHLDA1, MIR5588, ALDH1L2, ENSG00000268758, EYA2, ENSG00000256407,
ORAI3, MIR4659A, ENSG00000231547, ENSG00000279708
